Set: Focal cortical dysplasia of Taylor
Species: Homo sapiens
Database: Enrichr library Rare Diseases AutoRIF Gene Lists
Set type: genes associated with a disease
Resource: https://amp.pharm.mssm.edu/geneshot/

Genes (67):
ADK, AKT1, AKT3, ASCL1, ASIC1, BECN1, BMP4, BRAF, CALB2, CD200, CD34, CD4, CD47, CD69, CUX1, DEPDC5, ETV1, FGFR1, GPI, INS, IRAK2, KLF4, LAMP1, LAMP2, MAP1B,
MAP2, MAPT, MMP9, MTOR, MYB, MYC, NANOG, NPRL3, NPY, NR4A2, OLIG2, OTX1, PANX1, PANX2, PDGFRA, PDGFRB, PDK1, PIK3CA, PIK3R2, PLAT, PLCD1, PTGS2, RHO, RHOA, ROR2,
RTN4, RTN4R, SLC12A2, SLC17A7, SOX2, SQSTM1, SRC, TBR1, TLE4, TNF, TNFRSF19, TRAF6, TRPC1, TRPC4, TSC1, TSC2, TUBB3
